# regulation of dephosphorylation

Organism: Sus scrofa
Source: Gene Ontology annotations
Aspect: biological process
Evidence codes: IEA electronic annotation

Any process that modulates the frequency, rate or extent of removal of phosphate groups from a molecule.

Genes annotated directly (2):
- PPP2R3C (protein phosphatase 2 regulatory subunit B''gamma): involved in, IEA
- SMG5 (SMG5 nonsense mediated mRNA decay factor): involved in, IEA

Further genes annotated to more specific terms (5):
IGBP1, MTMR2, MTMR3, MTMR9, SRC

Identifier: GO:0035303
Parent terms: is a regulation of metabolic process
Regulates: regulates dephosphorylation
Child terms with annotated genes: positive regulation of dephosphorylation (2); regulation of phosphatidylinositol dephosphorylation (3)
